Gene list: MCK1
Species: Saccharomyces cerevisiae
Database: YeastEnrichr library PPI Hubs BioGRID 2018
Set type: interaction partners of the named gene

Genes (184):
ABZ1 ACE2 ADD37 ADH4 ADH7 AIM3 ALA1 ALR1 ALY2 AMD1 APL3 AQR1 ASK10 ATG34 ATG9 AVT3 BDF2 CAT8 CBF2 CCW22 CDC11 CDC14 CDC15 CDC19 CDC25
CDC6 CHS2 CIN5 CKB1 CLB2 CMK1 CMR1 CMR3 CRZ1 CWC2 DFG5 DHH1 DUS1 ECO1 EDC3 EFM3 EFM5 EMA35 ERP2 ERV25 ESP1 EUG1 FAP7 FKS1 FPK1
FRT2 FUN19 GCD7 GCN20 GGC1 GIS2 GLO3 GSR1 GSY2 GUS1 GZF3 HSL1 HSP104 HSP82 HUL4 IML1 IPA1 IPT1 IST2 ITR1 KIP2 KKQ8 KRE6 LAM6 LEU4
LFT1 MBR1 MCK1 MCM2 MCY1 MDS3 MGR3 MIH1 MLF3 MLP1 MMS22 MNR2 MPT5 MRPL9 MST27 MTC5 MTW1 MYO5 NCL1 NET1 NHP10 NIS1 NNK1 NOP15 NPR2
NPR3 PAH1 PCL10 PEX11 PFK2 PMD1 PNT1 POL32 PPN2 PRD1 PRM10 PRM5 PSH1 PSY2 PTC1 PTP1 PUF2 PUF3 QDR3 RET1 RGA2 RGC1 RGP1 RIX7 RNH70
RNT1 ROG3 RPB8 RPC53 RRP5 RSC1 RTC1 RVB1 SAS10 SBP1 SCT1 SEA4 SEC13 SEC2 SEH1 SES1 SLM1 SML1 SNF2 SOL2 SPO21 SSB2 SSD1 SSK1 STB2
STE2 SUN4 SWT21 TPN1 TRM13 TRM3 UBP9 UBR1 UBX5 UBX7 UME6 URE2 USB1 VCX1 VHS2 VPS27 YAP6 YBL100W-A YBR225W YDL186W YEF3 YER138C YER160C YGR038C-A YGR126W
YLR030W YMC1 YML045W-A YNL058C YNL284C-A YPL077C YPL257W-A YPR089W YRB1
